# LINC01189 (long independently transcribed non-coding RNA 1189)

Organism: Homo sapiens
Source: LncTarD

Positively regulated targets (1):
- miR-155-5p: Hepatitis C, sponge, cell proliferation(+);chemoresistance(+); PMID 33059056
